Organism: Homo sapiens
Source: miEAA, miRWalk GO mature

microRNAs (67):
hsa-miR-22-3p, hsa-miR-30a-3p, hsa-miR-324-5p, hsa-miR-17-5p, hsa-miR-149-5p, hsa-miR-214-3p, hsa-miR-21-5p, hsa-miR-215-5p, hsa-miR-380-5p, hsa-miR-124-3p, hsa-miR-148b-3p, hsa-let-7a-5p, hsa-miR-16-5p, hsa-miR-31-5p, hsa-miR-155-5p, hsa-let-7f-5p, hsa-miR-138-5p, hsa-miR-612, hsa-miR-335-5p, hsa-miR-183-5p, hsa-miR-221-3p, hsa-miR-605-5p, hsa-miR-15a-5p, hsa-miR-99b-5p, hsa-mir-31,
hsa-miR-25-3p, hsa-miR-150-5p, hsa-miR-34a-5p, hsa-miR-1285-3p, hsa-miR-26b-5p, hsa-miR-608, hsa-miR-192-5p, hsa-miR-185-5p, hsa-miR-125b-5p, hsa-miR-10b-5p, hsa-miR-424-5p, hsa-miR-485-5p, hsa-miR-103a-3p, hsa-miR-186-5p, hsa-miR-125a-5p, hsa-miR-519c-3p, hsa-miR-133a-3p, hsa-miR-590-3p, hsa-miR-33a-5p, hsa-miR-20b-5p, hsa-miR-106a-5p, hsa-miR-106b-3p, hsa-let-7b-5p, hsa-miR-107, hsa-miR-29b-3p,
hsa-miR-27a-3p, hsa-miR-218-5p, hsa-miR-18a-5p, hsa-miR-1301-3p, hsa-miR-93-5p, hsa-miR-625-5p, hsa-miR-454-3p, hsa-miR-374b-5p, hsa-miR-222-3p, hsa-miR-199b-5p, hsa-miR-504-5p, hsa-miR-1-3p, hsa-miR-32-5p, hsa-miR-7-5p, hsa-miR-30d-5p, hsa-miR-132-3p, hsa-miR-20a-5p

microRNA set: GO0035035 histone acetyltransferase binding
